Relations of Homo sapiens ZDHHC9 in curated interaction databases, through Pathway Commons

ZDHHC9 interacts with APLNR (IntAct/BioGRID) [PMID 28514442, 33961781]; BSCL2 (BioGRID) [PMID 33961781]; C3orf52 (BioGRID) [PMID 33961781]; CCL1 (IntAct) [PMID 33179750]; CCL8 (IntAct) [PMID 33179750]; CHRNA1 (BioGRID) [PMID 33961781]; CHRNA4 (BioGRID) [PMID 33961781]; CHRNA9 (IntAct/BioGRID) [PMID 26186194, 28514442, 33961781]; CLRN2 (BioGRID) [PMID 33961781]; CREB3 (IntAct/BioGRID) [PMID 25910212]; CX3CL1 (BioGRID) [PMID 33961781]; FAM8A1 (IntAct/BioGRID) [PMID 28514442, 33961781]; GDPD5 (IntAct/BioGRID) [PMID 28514442, 33961781]; GGT7 (IntAct/BioGRID) [PMID 28514442, 33961781]; GPR21 (IntAct/BioGRID) [PMID 28514442, 33961781]; IL17A (IntAct) [PMID 33179750]; IL20 (IntAct) [PMID 33179750]; IL20RB (IntAct/BioGRID) [PMID 26186194, 28514442, 33961781]; IL4R (IntAct/BioGRID) [PMID 28514442, 33961781]; IPPK (IntAct/BioGRID) [PMID 28514442, 33961781]; KCNA2 (BioGRID) [PMID 33961781]; KCNE3 (BioGRID) [PMID 33961781]; KCNS3 (IntAct/BioGRID) [PMID 28514442, 33961781]; LPAR1 (BioGRID) [PMID 26186194, 33961781]; LRRC55 (BioGRID) [PMID 33961781].
ZDHHC9 interacts with LTA (IntAct) [PMID 33179750]; NDFIP2 (BioGRID) [PMID 33961781]; NKAIN1 (BioGRID) [PMID 33961781]; NRSN1 (BioGRID) [PMID 33961781]; PCDHGA5 (IntAct/BioGRID) [PMID 28514442, 33961781]; PCDHGC4 (BioGRID) [PMID 33961781]; SIDT2 (BioGRID) [PMID 33961781]; SLC7A1 (IntAct/BioGRID) [PMID 28514442]; SLC7A14 (BioGRID) [PMID 33961781]; SYNE4 (IntAct/BioGRID) [PMID 26186194, 28514442, 33961781]; TCIRG1 (BioGRID) [PMID 33961781]; TEX29 (BioGRID) [PMID 26186194]; TMEM169 (BioGRID) [PMID 33961781]; TMEM179B (BioGRID) [PMID 33961781]; TMEM52B (IntAct/BioGRID) [PMID 26186194, 28514442]; TMEM59 (BioGRID) [PMID 33961781]; TMEM63A (IntAct/BioGRID) [PMID 28514442]; TMEM74 (BioGRID) [PMID 33961781]; TSPAN15 (BioGRID) [PMID 33961781]; TSPAN3 (IntAct/BioGRID) [PMID 26186194, 28514442, 33961781]; TSPAN5 (IntAct/BioGRID) [PMID 26186194, 28514442, 33961781]; TTYH1 (BioGRID) [PMID 33961781]; ZNRF4 (IntAct/BioGRID) [PMID 28514442, 33961781].